Organism: Homo sapiens
Source: miEAA, GO Annotations indirect mature

microRNAs (93):
- hsa-miR-1207-3p
- hsa-miR-1237-3p
- hsa-miR-1248
- hsa-miR-1250-3p
- hsa-miR-1257
- hsa-miR-1266-5p
- hsa-miR-128-3p
- hsa-miR-1297
- hsa-miR-1306-5p
- hsa-miR-144-3p
- hsa-miR-147a
- hsa-miR-150-5p
- hsa-miR-153-5p
- hsa-miR-16-1-3p
- hsa-miR-1976
- hsa-miR-208b-5p
- hsa-miR-2117
- hsa-miR-216a-3p
- hsa-miR-224-5p
- hsa-miR-26a-5p
- hsa-miR-26b-5p
- hsa-miR-27a-3p
- hsa-miR-27b-3p
- hsa-miR-298
- hsa-miR-30a-5p
- hsa-miR-30b-5p
- hsa-miR-30c-5p
- hsa-miR-30d-5p
- hsa-miR-30e-5p
- hsa-miR-3124-3p
- hsa-miR-3140-5p
- hsa-miR-3158-5p
- hsa-miR-331-3p
- hsa-miR-339-3p
- hsa-miR-3613-3p
- hsa-miR-3658
- hsa-miR-3662
- hsa-miR-3664-3p
- hsa-miR-3681-3p
- hsa-miR-3910
- hsa-miR-4255
- hsa-miR-4273
- hsa-miR-4279
- hsa-miR-4465
- hsa-miR-4477a
- hsa-miR-450b-5p
- hsa-miR-4518
- hsa-miR-4535
- hsa-miR-4694-3p
- hsa-miR-4722-3p
- hsa-miR-492
- hsa-miR-5089-5p
- hsa-miR-513a-5p
- hsa-miR-518a-5p
- hsa-miR-526b-5p
- hsa-miR-527
- hsa-miR-545-5p
- hsa-miR-548ag
- hsa-miR-548ai
- hsa-miR-548aw
- hsa-miR-548ba
- hsa-miR-568
- hsa-miR-5696
- hsa-miR-570-5p
- hsa-miR-578
- hsa-miR-579-3p
- hsa-miR-595
- hsa-miR-605-3p
- hsa-miR-6134
- hsa-miR-619-5p
- hsa-miR-627-3p
- hsa-miR-646
- hsa-miR-6506-5p
- hsa-miR-6513-3p
- hsa-miR-659-5p
- hsa-miR-664b-3p
- hsa-miR-6727-3p
- hsa-miR-6747-3p
- hsa-miR-6778-3p
- hsa-miR-6793-3p
- hsa-miR-6809-5p
- hsa-miR-6814-5p
- hsa-miR-6818-5p
- hsa-miR-6823-5p
- hsa-miR-6825-3p
- hsa-miR-6861-3p
- hsa-miR-6868-3p
- hsa-miR-6882-5p
- hsa-miR-7-1-3p
- hsa-miR-7-2-3p
- hsa-miR-7156-5p
- hsa-miR-7854-3p
- hsa-miR-8062

microRNA set: negative regulation of skeletal muscle satellite cell proliferation (GO:1902723)
